16269622-Table2
Homo sapiens, Harmonizome dataset GeneSigDB Published Gene Signatures

Study: PMID:16269622
Link: http://genesigdb.org/genesigdb/signaturedetail.jsp?signatureId=16269622-Table2
Set type: PubMedID
Association: gene-PubMedID associations by PubMedID of publication reporting gene signature
Measurement: association by data aggregation

Genes (27):
ATOX1, CCL3, CCL5, CCRL2, CD40, CXCL10, ICAM1, IL10, IL12B, IL17RA, IL1B, IRF1, IRF7, LYZ, MMP14, NFKBIB, NOS2, SAA3P, SLPI, SOCS3, SOD2, STAT3, TBX6, TGFBI, TIMP1,
TNF, TNFRSF1B
